Gene set: PMC7371429-elife-53600-supp2.xlsx-annotated MEIS1 In B13ko-M1-Nearest Ensembl MEIS1
Species: Homo sapiens
Database: Enrichr library Rummagene transcription factors
Study: PMC7371429
Set type: gene sets mined from supplementary tables of open-access papers
Resource: https://rummagene.com/

Genes (1139):
AAAS, ABCB8, ABCG2, ABHD2, ABTB3, ACAD9, ACBD6, ACO1, ACOD1, ACOT1, ACOT13, ACOT2, ACP6, ACSL3, ACTL7B, ACVR2B, ADAMTSL5, ADAR, ADGRL1, ADGRL2, ADGRL4, ADRB3, ADSS2, AEBP2, AGBL5,
AGTR1, AHCTF1, AIP, AKAP6, ALCAM, ALDH1L1, ALDOA, ALG10, ALG10B, ALG12, ALG3, ALKBH2, ALKBH3, ALOX5AP, ALOXE3, AMN1, ANAPC5, ANG, ANK1, ANKRD50, ANKRD7, ANO3, AP1M1, AP2S1, AP3M2,
ARF1, ARHGAP31, ARHGAP45, ARHGAP6, ARID1A, ARL4A, ARL6, ARMH3, ARRDC3, ARSA, ASCC2, ASIC3, ASNS, ATAD2, ATF1, ATF7IP, ATF7IP2, ATG10, ATG101, ATG5, ATL3, ATOH7, ATP2A1, ATP5F1B, ATP5MF,
ATP5MJ, ATP8B2, ATR, ATXN7L1, AVPR1A, B3GALNT1, B3GNT5, B4GALNT1, B4GALNT3, B4GALNT4, BANK1, BBOX1, BCAR3, BCL2, BCL6, BDH1, BEND3, BHLHE41, BICD1, BIRC5, BMP6, BMPER, BMS1, BOD1, BOD1L2,
BOLA1, BOLA3, BRD1, BRF2, BRINP3, BRSK2, BSDC1, BTBD8, BUD31, C1QTNF12, C2CD5, CACNA1E, CALCOCO1, CALD1, CAPN2, CARS2, CARTPT, CASZ1, CBLN2, CBS, CBY3, CCAR2, CCDC126, CCDC149, CCDC177,
CCDC18, CCDC85C, CCDC90B, CCL24, CCL28, CCND1, CCNJ, CCNL1, CCNY, CCR10, CD2, CD46, CDC73, CDH7, CDIP1, CDK13, CDK18, CDYL2, CEBPD, CENPF, CENPS, CENPS-CORT, CEP295, CEP41, CEP72,
CEP83, CFAP126, CFAP20, CFAP73, CFHR3, CFHR4, CHCHD3, CHCT1, CHD6, CHD9, CHIT1, CHRM2, CHRM3, CHRNA9, CHST3, CIART, CISD2, CIT, CITED2, CIZ1, CKLF, CLDN12, CLDN4, CLEC2D, CLIC3,
CLIP4, CLPB, CLTC, CMAS, CNBD1, CNGA3, CNIH1, CNIH3, CNST, CNTN1, CNTNAP2, COA6, COA7, COBL, COL6A2, COL6A3, COMMD2, COMMD5, COPS7A, COPS7B, COQ8A, COX16, COX6A1, COXFA4, COXFA4L2,
CPT2, CRBN, CRCP, CREBL2, CTDSP1, CTNNA3, CTNND2, CUL4A, CUX1, CWC22, CWH43, CYB561A3, CYB5R4, CYCS, CYP2F1, CYP2F2P, CYP2R1, CYP51A1, CYTL1, DBF4, DBNDD2, DCAF4, DCAF4L1, DCAF4L2, DCAF8,
DCBLD2, DCP1A, DCT, DCUN1D4, DDX47, DDX56, DDX59, DDX60, DEGS2, DENND5B, DEPP1, DERA, DESI2, DGKH, DHX40, DIABLO, DLG2, DLL3, DMRT3, DNAH14, DNM3, DOCK1, DPM3, DPP9, DRAXIN,
DRC8, DSC1, DSTYK, DUSP29, DUSP4, DUSP6, DYSF, ECE1, EDAR, EDEM3, EDF1, EEF1A1, EEF1A1P5, EEF2K, EEIG1, EFCC1, EFNA3, EGR4, EHF, EHMT1, EIF2B3, EIF2D, EIF3K, EIF4A2, EIF4E,
EIF5A2, ELAVL2, ELOVL3, EMB, EOMES, EPHB1, EPYC, ERC1, ERI1, ESRRG, ESYT3, ETAA1, ETFBKMT, EVX1, EVX2, EXD1, EXO5, EXTL2, F13B, FAAH, FAM111A, FAM117B, FAM133A, FAM133B, FAM161A,
FAM193B, FAM227B, FAM229A, FAM3C, FBN1, FBN2, FBRSL1, FBXL13, FBXL4, FBXO31, FBXO34, FBXW11, FCGR2A, FCGR3A, FCGR3B, FCMR, FCRLB, FDPS, FEM1A, FEZF1, FGD3, FGF9, FGFRL1, FGL2, FHIP1A,
FKTN, FLRT2, FOSB, FOSL2, FOXK1, FOXK2, FOXL3, FOXN4, FOXP1, FOXP2, FRG2, FRG2B, FRG2C, FRMD4B, FUCA2, FUT8, FZD6, GABARAP, GABARAPL1, GABARAPL3, GABPB2, GADD45G, GALNT2, GALNT9, GALR1,
GALR2, GALT, GAS2L3, GBA1, GBE1, GCHFR, GET4, GHDC, GHR, GJA5, GJD3, GK5, GLCCI1, GLI1, GLS2, GLT6D1, GNB4, GNG4, GNGT2, GP1BB, GPC5, GPD1L, GPER1, GPR137, GPR27,
GPR37, GPR84, GPRIN1, GRID2, GRM3, GSK3B, GSPT1, GSR, GSTP1, GTF3C3, GTF3C5, GUCY1A2, GUK1, GZMM, H2AC20, H2AC21, H2AC25, H2BC13, H2BC26, H3C13, H3C14, H3C15, H4C1, H4C11, H4C12,
H4C13, H4C14, H4C15, H4C16, H4C2, H4C3, H4C4, H4C5, H4C6, H4C8, H4C9, HAPLN2, HCN1, HDHD5, HEATR5A, HERC6, HES7, HFM1, HHIPL2, HIF3A, HJV, HLTF, HMGN3, HNF4G, HNRNPL,
HNRNPU, HOPX, HOXA6, HOXA7, HOXA9, HPCAL1, HPSE, HPSE2, HSD17B12, HSD17B6, HSPB1, HSPB6, HSPE1, HTR1F, HTR3B, HYLS1, ID1, IER3IP1, IFNGR2, IGF1, IGFBP3, IGSF8, IKZF3, IL11RA, IL36B,
ILDR1, ILF2, IMPG2, ING3, ING4, INPP4B, INSM1, INSR, IPMK, IPO8, IQUB, ISY1, ISY1-RAB43, ITPR2, IZUMO3, KASH5, KAT7, KBTBD7, KCNC3, KCND2, KCNF1, KCNH2, KCNH8, KCNJ11, KCNJ12,
KCNJ18, KCNJ9, KCNK9, KCNMA1, KCNN2, KCP, KCTD1, KCTD10, KCTD2, KCTD5, KDM3A, KHDRBS2, KHSRP, KIAA1549, KIF26B, KITLG, KLF9, KLHL1, KLHL12, KLHL20, KLHL24, KLHL31, KLK1, KLK15, KMT2A,
KMT2D, KMT5B, KNL1, KPNA2, KRR1, KRT8, L3HYPDH, LAG3, LAMTOR2, LASP1, LBH, LCN8, LDHD, LEMD3, LGR5, LGR6, LHX4, LIG1, LIMCH1, LIPG, LMNB1, LPCAT1, LPO, LRATD1, LRBA,
LRCOL1, LRMDA, LRP3, LRRC27, LRTM2, LTA4H, LTB4R, LTBP2, LUC7L2, LUC7L3, LY6K, LYPD8, MAF, MAFB, MALSU1, MAML3, MAP2K3, MAP3K11, MAP3K4, MAP4K3, MAPKAP1, MATK, MAX, MBLAC2, MBNL1,
MCC, MCMDC2, MDM4, MECOM, MED23, MED4, MEF2D, MEIOC, MEPCE, MEST, METTL25B, METTL26, MEX3B, MFSD1, MGA, MGST3, MIA3, MICALL2, MILR1, MIPOL1, MIS18BP1, MKLN1, MLLT1, MLXIP, MNT,
MORF4L1, MORN3, MOV10L1, MPZL1, MRPL24, MRPL3, MRPL36, MRPL51, MTERF1, MTF2, MTHFD1L, MTHFS, MTMR9, MTR, MUC20, MVK, MYBPC3, MYG1, MYH11, MYT1L, NAA11, NAALADL2, NABP2, NACA, NCOA7,
NDFIP2, NDUFA12, NDUFS3, NDUFS7, NEK3, NEK7, NEUROD2, NEXMIF, NFIX, NFYC, NHLRC1, NINJ2, NINL, NKX2-2, NKX2-3, NLGN1, NNMT, NOC3L, NOL4, NOP10, NOP53, NOS3, NOSIP, NOTCH2, NPAS4,
NPL, NPM1, NPPC, NPRL2, NR1H2, NRF1, NRIP1, NSUN5, NSUN5P2, NT5C3A, NTN4, NTRK1, NUDCD3, NUDT12, NUFIP1, NUP37, NUP42, NWD2, NXPH1, ODF1, ODF2L, OMA1, OPA1, OPRD1, OR1F1,
OR1F2P, OR2B2, OR2V1, OR4D10, OR6S1, OSBPL10, OSGIN1, OTOL1, OXR1, P2RY1, PABPC4L, PADI4, PAFAH2, PAK2, PARD6G, PARP14, PAX4, PCBP2, PCDHGC3, PCLO, PCNX1, PCYT1A, PDC, PDE3A, PDE4A,
PDE4B, PDE4D, PDE8A, PDSS2, PER3, PEX1, PEX5, PEX5L, PEX7, PFKFB2, PFN3, PGRMC2, PHIP, PI4K2B, PIAS1, PIGM, PIK3CB, PIK3R1, PIRT, PISD, PKP1, PLA2G1B, PLA2G4F, PLCXD1, PLEKHG2,
PLEKHM3, PLLP, PLN, PLPP2, PLXDC1, PMVK, POC1B, PODXL2, POGK, POLD3, POLE2, POLE4, POLR3E, POM121L2, POMK, POU3F2, PPA2, PPFIA3, PPM1H, PPP1R12A, PPP1R8, PPP5C, PPP6R3, PRCC, PRDM1,
PRELID3B, PRKAR1B, PRKD1, PRMT2, PRMT8, PROS1, PRR15, PRSS16, PRSS22, PSAP, PSD, PSMD11, PSMD14, PSMD6, PSMD8, PTBP3, PTGER4, PTMA, PXN, QSOX1, RAB37, RAB3A, RAD51B, RAD52, RAD9B,
RAI14, RALYL, RANBP17, RAP1GAP, RASAL1, RASD2, RASSF3, RBBP5, RBBP8NL, RBM34, RC3H2, RCOR3, RERE, RFC1, RFC3, RFLNB, RFT1, RFX7, RGL1, RGS12, RGS14, RGS16, RGS18, RGS21, RGS5,
RHOH, RHOT1, RIIAD1, RIMBP3, RIMBP3B, RIMBP3C, RMP64, RNASE12, RNF103, RNF13, RNF130, RNF169, RNF182, RNF187, RNF2, RNF212, RNF6, ROBO1, ROPN1, ROPN1B, ROR2, RPL31, RPL39L, RPL6, RPN1,
RPP25, RPS13, RPS20, RPS26, RPS26P11, RPS6KC1, RPS7, RRP1, RRP15, RTN2, RTN3, RTTN, RUBCNL, RUFY3, RUVBL1, RXRA, SACK1A, SAMD13, SAP25, SCAF11, SCAND1, SCARF2, SCGB1C1, SCGB1C2, SCGB2A1,
SCGB2A2, SDHAF3, SDR42E1, SDR9C7, SEC11C, SEC14L1, SEC23A, SEH1L, SEM1, SEMA3A, SEMA3D, SEMA6A, SEMA6D, SERBP1, SERINC2, SERP1, SERPINF2, SETDB1, SFRP4, SFSWAP, SFT2D2, SGF29, SGMS2, SH2D3C, SHC4,
SHF, SHH, SIAH3, SIM1, SIRAL1, SIX1, SIX5, SLC16A10, SLC16A7, SLC19A2, SLC25A10, SLC25A24, SLC27A2, SLC33A1, SLC35D1, SLC39A1, SLC44A5, SLC47A1, SLC47A2, SLC5A12, SLC6A3, SLC7A6OS, SLC8A2, SLC9A1, SLCO1B1,
SLCO1B3, SLCO1B7, SLCO5A1, SMARCC2, SMARCD2, SMC1B, SMCO1, SMYD3, SNAPC4, SNRPE, SNTB1, SNTG1, SNX19, SNX32, SPACDR, SPAG16, SPATA31D1, SPATA45, SPEN, SPHK2, SPINDOC, SPINK14, SPON1, SPOP, SPRY3,
SRD5A2, SRP9, SRPK1, SRPRB, SRRM3, SSBP2, SSR3, STAG3, STARD3NL, STEAP1, STEAP1B, STK31, STK38L, STOM, STPG2, STRN, STT3B, STX16, STXBP5L, SUGCT, SULF1, SUMO2, SURF6, SUSD5, SV2C,
SYCE2, SYPL2, SYT2, SYT4, SYTL1, TACR1, TACR3, TAF7, TAFA2, TARBP2, TAS1R3, TBC1D19, TBCE, TBX3, TCERG1, TCHH, TECRL, TEX14, TFAP2A, TFAP2B, TFDP1, TFDP3, TGFB1I1, TGFB2, THAP12,
THEM4, TIA1, TIMM13, TIMM17A, TIMMDC1, TIPRL, TJP3, TLE2, TLE3, TM4SF4, TMED1, TMEM101, TMEM106C, TMEM126B, TMEM130, TMEM167A, TMEM216, TMEM222, TMEM229B, TMEM242, TMEM243, TMEM248, TMEM41A, TMEM70, TMEM79,
TMEM80, TMEM89, TMPRSS12, TMTC2, TOB1, TOMM20, TOMM22, TOMM40, TOMM70, TOP3B, TOR1AIP1, TPCN1, TRAPPC2L, TRAPPC8, TRHR, TRIM2, TRIM24, TRIM36, TRIM44, TRIM55, TRIM59, TRIM7, TRIM71, TRIM8, TRIP4,
TSFM, TSKS, TSKU, TSPAN5, TSPO, TSPYL2, TSSC4, TSTD1, TTC33, TTC8, TTLL1, TTYH2, TUBA1A, TUBA1B, TUG1, TULP3, TUT7, TXNL4A, TXNRD1, UBAC2, UBC, UBE2I, UBE2L3, UBE2L5, UBE3D,
UCHL1, UCHL5, UCKL1, UGT8, UHRF2, ULBP1, ULBP2, ULBP3, UNC13B, UNC5C, UNK, UQCC4, USP30, USP40, USP5, UTP11, VDR, VPS37B, VPS51, VTA1, WDFY2, WDPCP, WDR24, WDR36, WDR45B,
WDR53, WDR74, WFIKKN1, WNT11, WWOX, WWTR1, XKR9, XRCC2, XRN1, XXYLT1, YJU2B, ZBTB11, ZBTB45, ZC3H11A, ZC3H11B, ZCCHC4, ZCCHC7, ZFP3, ZFP30, ZFP36, ZFP36L1, ZFP64, ZFP90, ZFR2, ZFYVE27,
ZG16, ZG16B, ZKSCAN1, ZMAT3, ZMIZ2, ZMYM6, ZNF107, ZNF112, ZNF117, ZNF12, ZNF124, ZNF136, ZNF143, ZNF174, ZNF180, ZNF184, ZNF208, ZNF221, ZNF266, ZNF268, ZNF280D, ZNF284, ZNF3, ZNF341, ZNF354C,
ZNF384, ZNF395, ZNF407, ZNF436, ZNF473, ZNF484, ZNF490, ZNF557, ZNF558, ZNF561, ZNF562, ZNF595, ZNF628, ZNF670, ZNF687, ZNF692, ZNF707, ZNF708, ZNF716, ZNF718, ZNF726, ZNF728, ZNF729, ZNF732, ZNF746,
ZNF786, ZNF8, ZNF804A, ZNF804B, ZNF839, ZNF878, ZNF880, ZNF90, ZNF91, ZNF99, ZPBP, ZSCAN25, ZW10, ZWINT
